Organism: Homo sapiens
Source: DSigDB
Evidence: approved drug, ChEMBL activity

Targets (1):
- GLS (glutaminase): Potency 3981.1 nM

Compound: NAFCILLIN SODIUM
